Disease: Decreased liver function
Species: Homo sapiens
Database: DisGeNET, all sources
UMLS: C0232744
Class: Finding

Score 0.1 to 0.3 (59):
ACADM ADK ATP5F1D BCS1L BLVRA COX6B1 COX8A COX10 DDOST FECH GALT GPC1 HMBS MARS1 MTM1 MT-TN MT-TS1 NDUFB8 NDUFS2 PEX6 PEX10 PEX13 PHKA2 PHKG2 PRF1
PEX2 SCO1 SURF1 TALDO1 UQCRC2 FADD PEX16 SCO2 FARSB SLC25A15 ADAMTS13 USP18 COG2 FASTKD2 LARS2 NDUFAF3 TACO1 LIPT1 TRMT10C RMND1 SLC30A10 PEX26 CCDC47 ALG8 COA8
COX14 COG7 COX20 MICOS13 VMA12 STT3B RNU12 PET100 OCLN
